# snRNA pseudouridylation guide activity

Organism: Drosophila melanogaster
Source: Gene Ontology annotations
Aspect: molecular function
Evidence codes: IDA direct assay

Activity that provides specificity to a pseudouridine synthetase by using base complementarity to guide site-specific pseudouridylations to a small nuclear RNA molecule.

Genes annotated directly (5):
- scaRNA:PsiU1-6 (small Cajal body-specific RNA : PsiU1-6): enables, IDA PMID:24149844
- scaRNA:PsiU2-35.45 (small Cajal body-specific RNA : PsiU2-35.45): enables, IDA PMID:24149844
- scaRNA:PsiU2-38.40.42 (small Cajal body-specific RNA : PsiU2-38.40.42): enables, IDA PMID:24149844
- scaRNA:PsiU2-55 (small Cajal body-specific RNA : PsiU2-55): enables, IDA PMID:24149844
- scaRNA:PsiU6-40 (small Cajal body-specific RNA : PsiU6-40): enables, IDA PMID:24149844

Identifier: GO:0030565
Parent terms: is a RNA pseudouridylation guide activity; is a snRNA modification guide activity
